# vegetative growth: delayed (sirolimus)

Organism: Saccharomyces cerevisiae S288C
Source: Saccharomyces Genome Database phenotype annotations

Genes whose perturbation gives this phenotype (1):
- NPA3 (GTPase NPA3): reduction of function, classical genetics, delayed recovery from rapamycin-induced G1 phase cell cycle arrest in the hypomorph after exposure t PMID:41542892

Parent terms: is a vegetative growth: delayed
